Relations of Homo sapiens CERS5 in curated interaction databases, through Pathway Commons

CERS5 interacts with BSCL2 (BioGRID) [PMID 33961781]; C3AR1 (IntAct/BioGRID) [PMID 28514442, 33961781]; CCR6 (BioGRID) [PMID 33961781]; CD83 (IntAct/BioGRID) [PMID 28514442]; CMTM5 (BioGRID) [PMID 33961781]; CNPY3 (BioGRID) [PMID 36966971]; CXCR4 (BioGRID) [PMID 33961781]; FPR2 (IntAct/BioGRID) [PMID 28514442, 33961781]; GCGR (BioGRID) [PMID 33961781]; GPR182 (BioGRID) [PMID 33961781]; HCAR1 (BioGRID) [PMID 33961781]; HMGCS1 (BioGRID) [PMID 35271311]; HTR2C (IntAct/BioGRID) [PMID 28514442, 33961781]; IPPK (IntAct/BioGRID) [PMID 28514442, 33961781]; LMBR1L (BioGRID) [PMID 31073040]; LPAR1 (BioGRID) [PMID 26186194]; MACO1 (BioGRID) [PMID 35271311]; NIPAL1 (BioGRID) [PMID 33961781]; NPTN (BioGRID) [PMID 33961781]; P2RY12 (IntAct/BioGRID) [PMID 26186194, 28514442, 33961781]; PIGN (BioGRID) [PMID 33961781]; SEC62 (BioGRID) [PMID 33961781]; TACR3 (BioGRID) [PMID 33961781]; TGOLN2 (BioGRID) [PMID 35696571]; TTYH1 (BioGRID) [PMID 33961781].
CERS5 interacts with VIPR2 (IntAct/BioGRID) [PMID 28514442, 33961781].